Organism: Bos taurus
Source: Gene Ontology annotations
Aspect: molecular function
Evidence codes: IBA biological aspect of ancestor; IEA electronic annotation; ISS sequence or structural similarity

Genes annotated directly (3):
- ALPL: enables, ISS; IEA
- PDXP: enables, IEA; IBA; ISS
- PHOSPHO2: enables, IEA; ISS

GO term: pyridoxal phosphatase activity
Catalysis of the reaction: pyridoxal 5'-phosphate + H2O = pyridoxal + phosphate.
Identifier: GO:0033883
Parent terms: is a phosphatase activity
